Sceloporus woodi: curated Gene Ontology annotations
Source: UniProt-GOA
Evidence codes: ISS sequence or structural similarity

L-lactate dehydrogenase (NAD+) activity (molecular function, GO:0004459)
- LDHB (L-lactate dehydrogenase B chain): enables, ISS
- LDHA (L-lactate dehydrogenase A chain): enables, ISS
